Set: GOBP_NEGATIVE_REGULATION_OF_MACROPHAGE_ACTIVATION
Species: Mus musculus
Database: MSigDB 2026.2.Mm, GO biological process
Description: negative regulation of macrophage activation
Exact source: GO:0043031

Members (19):
Grn, Zc3h12a, Vsig4, Cst7, Cd200l1, Adgrf5, Nr1d1, Cd200, Tff2, Il4, Syt11, Ldlr, Bpi, Cd200l2, Tafa3, Nr1h3, Cx3cl1, Fam76b, Lrfn5
